Breast_Moon08_20genes_C1
Homo sapiens, GeneSigDB

Table 1. List of Genes Differentially Expressed in MCF10A  H-Ras MCF10A  and N-Ras MCF10A Cells by Microarray Analysis (Clusters 1-4); Genes down-regulated by H-Ras in MCF10A cells (Cluster 1) NOTE: Microarray analysis was done on MCF10A (10A)  H-Ras MCF10A (H)  and N-Ras MCF10A (N) cells. The most prominent top 20 genes in clusters 1 to 4 are listed. The ratios represent the expression level with respect to the pooled reference sample. (-) indicates decreased gene expression.

Tissue: Breast
Study organism: Human
Platform: Agilent_HumanGenome
Source paper: PMID 18922970, Table1a1

Genes (14):
AC092037.1, CAMSAP1, CAV1, CAV3, EPB41L1, GYPB, HMGB1, IGHG1, MET, NRP1, PLS3, RP9, SMAD4, ZKSCAN5
